GO term: cellular response to cytokine stimulus
Species: Homo sapiens
Database: Gene Ontology annotations
Description: Any process that results in a change in state or activity of a cell (in terms of movement, secretion, enzyme production, gene expression, etc.) as a result of a cytokine stimulus.
Identifier: GO:0071345
Parent terms: is a response to cytokine
Child terms with annotated genes: cytokine-mediated signaling pathway (397); cellular response to interferon-alpha (10); cellular response to interferon-beta (27); cellular response to interleukin-13 (9); cellular response to macrophage colony-stimulating factor stimulus (8); cellular response to interleukin-3 (6); cellular response to erythropoietin (8); cellular response to stem cell factor stimulus (2); cellular response to type II interferon (58); cellular response to interleukin-1 (75); cellular response to interleukin-11 (1); cellular response to interleukin-12 (11); cellular response to interleukin-15 (10); cellular response to interleukin-18 (6); cellular response to interleukin-2 (8); cellular response to interleukin-4 (21); cellular response to interleukin-6 (33); cellular response to interleukin-9 (8); cellular response to tumor necrosis factor (136); cellular response to type I interferon (83); cellular response to type III interferon (9); cellular response to granulocyte macrophage colony-stimulating factor stimulus (10); cellular response to interleukin-17 (23); cellular response to interleukin-8 (7); cellular response to interleukin-7 (8); cellular response to leukemia inhibitory factor (10); cellular response to chemokine (92)
Aspect: biological process
Further genes annotated only to more specific terms: 580
Evidence codes: IBA biological aspect of ancestor; IDA direct assay; IEA electronic annotation; IMP mutant phenotype; ISS sequence or structural similarity; TAS traceable author statement

Genes annotated directly (20):
- FLT3 (fms related receptor tyrosine kinase 3): involved in, TAS PMID:19549778; ISS
- MIR146A (microRNA 146a): involved in, IDA (occurs in brain microvascular endothelial cell) PMID:25515214
- LDLRAP1 (low density lipoprotein receptor adaptor protein 1): involved in, IMP (occurs in vascular associated smooth muscle cell) PMID:28257760
- TRAF6 (TNF receptor associated factor 6): involved in, IMP (occurs in brain microvascular endothelial cell) PMID:25515214
- LEF1 (lymphoid enhancer binding factor 1): involved in, IMP PMID:23001182
- NFAT5 (nuclear factor of activated T cells 5): involved in, IMP (occurs in brain microvascular endothelial cell) PMID:25515214
- MME (membrane metalloendopeptidase): involved in, IDA PMID:20876573
- CSF3 (colony stimulating factor 3): involved in, IDA PMID:23001182
- MIR133A1 (microRNA 133a-1): involved in, IDA (occurs in vascular associated smooth muscle cell) PMID:28257760
- FOXH1 (forkhead box H1): involved in, IMP PMID:14671321
- AKAP6 (A-kinase anchoring protein 6): involved in, ISS (occurs in fetal cardiomyocyte) PMID:16177794
- KHSRP (KH-type splicing regulatory protein): involved in, IMP PMID:16126846
- CDK9 (cyclin dependent kinase 9): involved in, IDA PMID:17956865
- RHOA (ras homolog family member A): involved in, IMP (occurs in brain microvascular endothelial cell) PMID:25515214
- DPYSL3 (dihydropyrimidinase like 3): involved in, ISS
- HCLS1 (hematopoietic cell-specific Lyn substrate 1): involved in, IMP PMID:23001182
- CCR7 (C-C motif chemokine receptor 7): involved in, IDA (occurs in myeloid dendritic cell) PMID:11602640
- ASAH2 (N-acylsphingosine amidohydrolase 2): involved in, IDA PMID:24798654
- HAX1 (HCLS1 associated protein X-1): involved in, IMP PMID:23001182
- CXCR4 (C-X-C motif chemokine receptor 4): involved in, IDA PMID:21540189

Genes annotated directly: involved in, IEA (24):
ABCA1, AIM2, ATP5PO, CCR1, CCR2, CCR3, CCR4, CCR5, CCR8, CX3CR1, DUOX1, DUOX2, GRIA1, HCK, IL10RA, IL18RAP, ITGA4, LYN, MMP2, NFKBIA, NFKBIZ, NKX6-1, PYDC5, TRAF3IP2

Genes annotated directly: involved in, IBA (5):
- IFIT1 (interferon induced protein with tetratricopeptide repeats 1)
- IFIT1B (interferon induced protein with tetratricopeptide repeats 1B)
- IFIT2 (interferon induced protein with tetratricopeptide repeats 2)
- IFIT3 (interferon induced protein with tetratricopeptide repeats 3)
- IFIT5 (interferon induced protein with tetratricopeptide repeats 5)

Genes annotated directly: involved in, ISS; IEA (4):
- POU4F2 (POU class 4 homeobox 2)
- PID1 (phosphotyrosine interaction domain containing 1)
- POU4F1 (POU class 4 homeobox 1)
- CSF1R (colony stimulating factor 1 receptor)
